glycogen storage disease XV
Rattus norvegicus, Alliance of Genome Resources disease annotations

A glycogen storage disease characterized by muscle weakness and cardiac abnormalities caused and has material basis in mutation in the GYG1 gene that encodes glycogenin-1.

Identifier: DOID:0050579
Synonyms: glycogenin deficiency; glycogen storage disease 15; glycogen storage disease type XV; glycogen storage disease with severe cardiomyopathy due to glycogenin deficiency; GSD15; GSD XV
Parent terms: is a autosomal recessive disease; is a glycogen storage disease
Evidence codes: IEA electronic annotation

Associated genes (1):
- Gyg1 (glycogenin 1): implicated via orthology, IEA based on GYG1 (Hsa), Gyg1 (Mmu)
